Organism: Homo sapiens
Source: Enrichr library Azimuth 2023
Set type: marker genes of a cell type
Resource: https://azimuth.hubmapconsortium.org/

Genes (9):
ARPP21, CDK5R1, FABP7, GRIN2B, LRRC7, NEUROD2, NKAIN2, RBFOX1, SATB2

Set: Fetal Development-L1-SATB2 LRRC7 Positive Cells
